Disease: Cockayne syndrome B
Species: Homo sapiens
Database: Alliance of Genome Resources disease annotations
Description: A Cockayne syndrome that is characterized by severe physical and mental retardation, microcephaly, progressive neurologic and retinal degeneration, skeletal abnormalities, gait defects, and sun sensitivity with no increased frequency of cancer, and that has material basis in homozygous or compound heterozygous mutation in the gene encoding the group 6 excision repair cross-complementing protein on chromosome 10q11.
Identifier: DOID:0080908
Synonyms: Cockayne syndrome 2; COCKAYNE SYNDROME TYPE 2; Cockayne syndrome type B; Cockayne syndrome type II; CSB; group B Cockayne syndrome
Parent terms: is a Cockayne syndrome
Evidence codes: IAGP association of genotype and phenotype; IEA electronic annotation

Associated genes (1):
- ERCC6 (ERCC excision repair 6, chromatin remodeling factor): implicated via orthology, IEA based on Ercc6 (Rno), RAD26 (Sce) | implicated, IAGP
